Organism: Bos taurus
Source: Gene Ontology annotations
Aspect: biological process
Evidence codes: IEA electronic annotation

Genes annotated directly (1):
- METTL16 (methyltransferase 16, RNA N6-adenosine): involved in, IEA

GO term: snRNA (adenine-N6)-methylation
The posttranscriptional N6-methylation of an adenine residue in an snRNA molecule.
Identifier: GO:0120049
Parent terms: is a snRNA modification
